# cysteine metabolic process

Organism: Homo sapiens
Source: miEAA, miRPathDB GO Biological process mature

microRNAs (1):
- hsa-miR-433-5p
